Organism: Homo sapiens
Source: singleCellBase
Tissue: Milk

Markers, PMID 33216249 (1):
PTPRC

Cell type: Hematopoietic cells, Milk
Papers: Single Cell RNA Sequencing of Human Milk-Derived Cells Reveals Sub-Populations of Mammary Epithelial Cells with Molecular Signatures of Progenitor and Mature States:a Novel, Non-invasive Framework for Investigating Human Lactation Physiology
